# LINC02721

Organism: Homo sapiens
Source: Enrichr library lncHUB lncRNA Co-Expression
Set type: genes whose expression correlates most with the named gene across public RNA-seq samples
Resource: https://amp.pharm.mssm.edu/lnchub/

Genes (100):
- RPS16 (ribosomal protein S16)
- SNAPC1 (small nuclear RNA activating complex polypeptide 1)
- PSMC4 (proteasome 26S subunit, ATPase 4)
- BRMS1L (BRMS1 like transcriptional repressor)
- RALA (RAS like proto-oncogene A)
- SNAI2 (snail family transcriptional repressor 2)
- MELK (maternal embryonic leucine zipper kinase)
- VEGFC (vascular endothelial growth factor C)
- ZNF410 (zinc finger protein 410)
- PLAU (plasminogen activator, urokinase)
- YKT6 (YKT6 vesicular SNARE protein)
- PRNP (prion protein (Kanno blood group))
- CKAP2L (cytoskeleton associated protein 2L)
- IL1A (interleukin 1 alpha)
- SRPX (sushi repeat containing protein X-linked)
- MED29 (mediator complex subunit 29)
- GPN1 (GPN-loop GTPase 1)
- PPP1R18 (protein phosphatase 1 regulatory subunit 18)
- CDCA2 (cell division cycle associated 2)
- MSANTD3 (Myb/SANT DNA binding domain containing 3)
- PSMC3 (proteasome 26S subunit, ATPase 3)
- MAP3K10 (mitogen-activated protein kinase kinase kinase 10)
- LAMB3 (laminin subunit beta 3)
- TGFA (transforming growth factor alpha)
- HOMER3 (homer scaffold protein 3)
- TIMM50 (translocase of inner mitochondrial membrane 50)
- PSMD8 (proteasome 26S subunit, non-ATPase 8)
- MDFI (MyoD family inhibitor)
- ELP4 (elongator acetyltransferase complex subunit 4)
- AKT2 (AKT serine/threonine kinase 2)
- RSU1 (Ras suppressor protein 1)
- ACTB (actin beta)
- BRIX1 (biogenesis of ribosomes BRX1)
- DUSP7 (dual specificity phosphatase 7)
- PLIN3 (perilipin 3)
- PAF1 (PAF1 component of Paf1/RNA polymerase II complex)
- LMO2 (LIM domain only 2)
- TUBB6 (tubulin beta 6 class V)
- MEAK7 (MTOR associated protein MEAK7)
- EID2 (EP300 interacting inhibitor of differentiation 2)
- SPRED3 (sprouty related EVH1 domain containing 3)
- FBXO3 (F-box protein 3)
- SPANXN4 (SPANX family member N4)
- DEFB103B (defensin beta 103B)
- GEMIN2 (gem nuclear organelle associated protein 2)
- S100A2 (S100 calcium binding protein A2)
- NTSR1 (neurotensin receptor 1)
- BMAL2 (basic helix-loop-helix ARNT like 2)
- RAB12 (RAB12, member RAS oncogene family)
- FAM220A (family with sequence similarity 220 member A)
- C11orf91 (chromosome 11 open reading frame 91)
- TCF7L1 (transcription factor 7 like 1)
- RIOK1 (RIO kinase 1)
- NRBF2 (nuclear receptor binding factor 2)
- MED10 (mediator complex subunit 10)
- CYP27C1 (cytochrome P450 family 27 subfamily C member 1)
- SNX3 (sorting nexin 3)
- BCAS2 (BCAS2 pre-mRNA processing factor)
- EIF2S1 (eukaryotic translation initiation factor 2 subunit alpha)
- LAMC2 (laminin subunit gamma 2)
- KIF4B (kinesin family member 4B)
- PSMD2 (proteasome 26S subunit ubiquitin receptor, non-ATPase 2)
- STK17A (serine/threonine kinase 17a)
- C19orf47 (chromosome 19 open reading frame 47)
- FKBP1C (FKBP prolyl isomerase family member 1C)
- TCP11L1 (t-complex 11 like 1)
- CNN3 (calponin 3)
- ELF5 (E74 like ETS transcription factor 5)
- C10orf55 (chromosome 10 putative open reading frame 55)
- PLEKHG2 (pleckstrin homology and RhoGEF domain containing G2)
- LRRC8C (leucine rich repeat containing 8 VRAC subunit C)
- PLD3 (phospholipase D family member 3)
- FCF1 (FCF1 rRNA-processing protein)
- FSCN1 (fascin actin-bundling protein 1)
- CCT5 (chaperonin containing TCP1 subunit 5)
- EXT2 (exostosin glycosyltransferase 2)
- SPHK1 (sphingosine kinase 1)
- AFAP1L1 (actin filament associated protein 1 like 1)
- CAV1 (caveolin 1)
- LGALS1 (galectin 1)
- NAT10 (N-acetyltransferase 10)
- CD59 (CD59 molecule (CD59 blood group))
- ARL9 (ARF like GTPase 9)
- SPAAR (small regulatory polypeptide of amino acid response)
- LUZP6 (leucine zipper protein 6)
- COTL1 (coactosin like F-actin binding protein 1)
- SPEM3 (SPEM family member 3)
- FOSL1 (FOS like 1, AP-1 transcription factor subunit)
- FJX1 (four-jointed box kinase 1)
- PANX1 (pannexin 1)
- EN1 (engrailed homeobox 1)
- MSN (moesin)
- KIAA1549L (KIAA1549 like)
- LAMA3 (laminin subunit alpha 3)
- THSD1 (thrombospondin type 1 domain containing 1)
- GNAI3 (G protein subunit alpha i3)
- PLOD1 (procollagen-lysine,2-oxoglutarate 5-dioxygenase 1)
- DCLRE1B (DNA cross-link repair 1B)
- CDH3 (cadherin 3)
- SUPT5H (SPT5 homolog, DSIF elongation factor subunit)
